herpes simplex encephalitis
Homo sapiens, GenCC gene-disease validity submissions

Identifier: MONDO:0012521

Genes (1):
- GTF3A (general transcription factor IIIA): limited (autosomal recessive, PanelApp Australia) PMID:36399538
